# mitochondrial permeability transition pore complex

Organism: Arabidopsis thaliana
Source: Gene Ontology annotations
Aspect: cellular component
Evidence codes: IBA biological aspect of ancestor

A protein complex that connects the inner and outer membranes of animal mitochondria and acts as a pore that can open transiently to allow free diffusion of solutes between the mitochondrial matrix and the cytosol. The pore complex is formed of the voltage-dependent anion channel (VDAC), the adenine nucleotide translocase (ANT) and cyclophilin-D (CyP-D).

Genes annotated directly: part of, IBA (5):
- ER-ANT1 (endoplasmic reticulum-adenine nucleotide transporter 1)
- AAC1 (ADP/ATP carrier 1)
- AAC2 (ADP/ATP carrier 2)
- AAC3 (ADP/ATP carrier 3)
- PM-ANT (Mitochondrial substrate carrier family protein)

Identifier: GO:0005757
Synonyms: mitochondrial PT pore complex; MPTP complex
Parent terms: is a pore complex; is a mitochondrial protein-containing complex; part of mitochondrial envelope
